Organism: Homo sapiens
Source: Gene Ontology annotations
Aspect: biological process
Evidence codes: IEA electronic annotation; ISS sequence or structural similarity

Genes annotated directly (1):
- CERS2 (ceramide synthase 2): involved in, ISS; IEA

GO term: negative regulation of Schwann cell migration
Any process that stops, prevents or reduces the frequency, rate or extent of Schwann cell migration.
Identifier: GO:1900148
Synonyms: down regulation of Schwann cell migration; down-regulation of Schwann cell migration; downregulation of Schwann cell migration
Parent terms: is a regulation of Schwann cell migration; is a negative regulation of glial cell migration
Regulates: negatively regulates Schwann cell migration
